# catechol oxidase activity

Organism: Danio rerio
Source: Gene Ontology annotations
Aspect: molecular function
Evidence codes: IMP mutant phenotype

Catalysis of the reaction: 2 catechol + O2 = 2 1,2-benzoquinone + 2 H2O. This reaction catalyzes exclusively the oxidation of catechols (i.e., o-diphenols) to the corresponding o-quinones.

Genes annotated directly (1):
- tyr (tyrosinase): enables, IMP PMID:24173565

Identifier: GO:0004097
Synonyms: catecholase; diphenol oxidase activity; o-diphenol oxidoreductase; o-diphenolase activity
Parent terms: is a monooxygenase activity; is a oxidoreductase activity, acting on diphenols and related substances as donors, oxygen as acceptor
